Phenotype: lipid particle morphology: abnormal (part 1 of 2)
Species: Saccharomyces cerevisiae S288C
Database: Saccharomyces Genome Database phenotype annotations
Description: The size, shape, or appearance of lipid particles or droplets, subcellular structures consisting of a hydrophobic core of neutral lipids (triacylglycerol and steryl esters), surrounded by a phospholipid monolayer with a small quantity of embedded proteins including enzymes involved in lipid biosynthesis. Lipid particles function as a storage compartment for lipid components.
Child terms with annotated genes: lipid particle morphology: abnormal (oleic acid) (1)

Genes whose perturbation gives this phenotype (254):
- GET3: null, systematic mutation set, reduced numbers of lipid droplets per cell PMID:24273168
- APN1 (DNA-(apurinic or apyrimidinic site) lyase APN1): null, systematic mutation set PMID:18093937
- ELP2: null, classical genetics, delayed reduction in LD number after inoculating stationary phase cells into fresh media for 5 hours PMID:29997346
- MET31: null, classical genetics, low methionine (0.13mM), increased number of lipid droplets/cell (~2x) PMID:32648914
- PEP7: null, systematic mutation set PMID:18093937
- CSI1: null, classical genetics, reduction in the size of lipid droplets PMID:32077151
- VMA4: null, systematic mutation set PMID:18093937
- RPL8B: null, systematic mutation set, fewer lipid droplets with abnormal morphology PMID:18250201
- EAF6: overexpression, homozygous diploid, 50% of middle-aged cells contain fewer and/or dimmer lipid droplets (LDs), exhibiting young-cell lik PMID:32493904
- PHO87: null, classical genetics, significant increased in the number of lipid droplets per cell PMID:32462239
- ANP1: null, systematic mutation set PMID:18093937
- YOR333C: null, systematic mutation set PMID:18093937
- SLC1: null, large-scale survey, stationary phase, high lipid droplet content PMID:21060891; overexpression, homozygous diploid, 50% of middle-aged cells contain fewer and/or dimmer lipid droplets (LDs), exhibiting young-cell lik PMID:32493904
- COX11: null, systematic mutation set, reduced numbers of lipid droplets per cell PMID:24273168
- ROX3: null, systematic mutation set PMID:18093937
- HMO1: null, systematic mutation set, fewer lipid droplets with abnormal morphology PMID:18250201; overexpression, homozygous diploid, 50% of middle-aged cells contain fewer and/or dimmer lipid droplets (LDs), exhibiting young-cell lik PMID:32493904
- YFT2: null, classical genetics, lipid droplets are remain irreversibly tethered to the ER PMID:33033181
- CNM67: null, systematic mutation set PMID:18093937; null, systematic mutation set, Null mutant displays higher lipid droplet content compared to wild-type PMID:30985885
- HEM14 (oxygen-dependent protoporphyrinogen oxidase): null, systematic mutation set, fewer lipid droplets with abnormal morphology PMID:18250201
- CLN3 (cyclin CLN3): null, systematic mutation set, Null mutant displays higher lipid droplet content compared to wild-type PMID:30985885
- RTT101: null, systematic mutation set, Null mutant displays higher lipid droplet content compared to wild-type PMID:30985885
- SSN3: null, systematic mutation set, reduced numbers of lipid droplets per cell PMID:24273168
- SLA2 (Sla2p): null, systematic mutation set PMID:18093937
- CAX4: null, systematic mutation set, fewer lipid droplets with abnormal morphology PMID:18250201
- ACE2: null, systematic mutation set, Null mutant displays higher lipid droplet content compared to wild-type PMID:30985885
- VPS71: null, systematic mutation set, elevated numbers of lipid droplets per cell PMID:24273168
- CLB2: null, systematic mutation set, Null mutant displays higher lipid droplet content compared to wild-type PMID:30985885
- BCS1: null, systematic mutation set, reduced numbers of lipid droplets per cell PMID:24273168
- INO2: null, systematic mutation set, forms supersized lipid droplets up to 50 times the volume of those in wt cells PMID:21829381; null, classical genetics, synthetic complete medium (SC), forms supersized lipid droplets when cultured in SC media PMID:24434579
- RPL12B: null, systematic mutation set, fewer lipid droplets with abnormal morphology PMID:18250201
- ROG1: null, classical genetics PMID:25433290
- TLD1 (triglyceride-associated lipolysis regulator TLD1): null, classical genetics, Increased lipolysis, lower cellular triglycerides, decreased number of lipid droplets after day 6 of PMID:37889293
- UBX2: null, classical genetics, most cells contain few or no lipid droplets (LDs) while a few cells contain large numbers; reduced i PMID:22454508; unspecified, classical genetics, reduced numbers of lipid droplets (LDs) per cell in mutants with truncations removing UBA and UBX do PMID:22454508
- PET117 (Pet117p): null, systematic mutation set, reduced numbers of lipid droplets per cell PMID:24273168
- CKB1: null, systematic mutation set, forms supersized lipid droplets up to 50 times the volume of those in wt cells PMID:21829381
- CDC50: null, homozygous diploid, lipid droplets less well defined with no distinct border; increased number of lipid droplets per cel PMID:18156287
- VPS16: null, systematic mutation set PMID:18093937
- PTC4 (type 2C protein phosphatase PTC4): null, large-scale survey, stationary phase, high lipid droplet content PMID:21060891
- PTC7: null, large-scale survey, stationary phase, high lipid droplet content PMID:21060891
- BUD32: null, systematic mutation set PMID:18093937; null, systematic mutation set, Null mutant displays higher lipid droplet content compared to wild-type PMID:30985885
- VAM3: null, classical genetics, YNB low C/N, 24% increase in the avg number of lipid droplets per cell in poor medium PMID:25948753
- SIR4 (chromatin-silencing protein SIR4): null, classical genetics, reduction in the number of lipid droplets (7.92 ± 3.06 LDs/cell compared to 10.04 ± 3.33 LDs/cell in PMID:37042812
- MRPS35: null, systematic mutation set, forms supersized lipid droplets up to 50 times the volume of those in wt cells PMID:21829381
- PLC1: null, systematic mutation set PMID:18093937
- ELP3: null, classical genetics, delayed reduction in LD number after inoculating stationary phase cells into fresh media for 5 hours PMID:29997346
- BRL1 (Brl1p): conditional, classical genetics, permissive temperature (24°C), LD number increased to 10 per cell relative to wt cells, a ~1.5 fold increase; LDs display an aberra PMID:26432634
- NPR3: null, systematic mutation set, reduced numbers of lipid droplets per cell PMID:24273168
- VPS4: null, systematic mutation set PMID:18093937; activation, phenotype assays, lipid droplets tagged with Erg6‐GFP PMID:32378292
- SPC72: null, systematic mutation set, Null mutant displays higher lipid droplet content compared to wild-type PMID:30985885
- SIC1: null, systematic mutation set, Null mutant displays higher lipid droplet content compared to wild-type PMID:30985885
- IST2: null, classical genetics, 22% increase in the numbers of lipid droplets relative to wt; LD size is increased and is additive i PMID:41474610; reduction of function, classical genetics, 18% increase in the numbers of lipid droplets relative to wt PMID:41474610; reduction of function, classical genetics, 25% increase in the numbers of lipid droplets relative to wt PMID:41474610; 1 more
- SAP190: null, classical genetics, stationary phase, decreased quantity of lipid droplets, and reduction in lipid droplet size PMID:21060891; null, large-scale survey, stationary phase, low lipid droplet content PMID:21060891
- PHO91: null, classical genetics, significant increased in the number of lipid droplets per cell PMID:32462239
- HOF1: null, systematic mutation set, Null mutant displays higher lipid droplet content compared to wild-type PMID:30985885
- BCK2: null, systematic mutation set, Null mutant displays higher lipid droplet content compared to wild-type PMID:30985885
- CTF4: null, systematic mutation set, reduced numbers of lipid droplets per cell PMID:24273168; null, systematic mutation set, Null mutant displays higher lipid droplet content compared to wild-type PMID:30985885
- COQ3: null, systematic mutation set, reduced numbers of lipid droplets per cell PMID:24273168
- SPO7: null, systematic mutation set PMID:18093937; null, systematic mutation set, fewer lipid droplets with abnormal morphology PMID:18250201; null, classical genetics, stationary | desiccated (14days), reduction in the number of lipid droplets (LDs) relative to wt in stationary phase cells after 14 da PMID:33167888
- YNK1: overexpression, homozygous diploid, 50% of middle-aged cells contain fewer and/or dimmer lipid droplets (LDs), exhibiting young-cell lik PMID:32493904
- BUB1: null, systematic mutation set, reduced numbers of lipid droplets per cell PMID:24273168
- SIT4: null, classical genetics, stationary phase, decreased quantity of lipid droplets, and reduction in lipid droplet size PMID:21060891; null, large-scale survey, stationary phase, low lipid droplet content PMID:21060891
- CKB2: null, systematic mutation set, forms supersized lipid droplets up to 50 times the volume of those in wt cells PMID:21829381
- ELO2 (fatty acid elongase ELO2): null, systematic mutation set, elevated numbers of lipid droplets per cell PMID:24273168
- VPS64: null, systematic mutation set, elevated numbers of lipid droplets per cell PMID:24273168; overexpression, homozygous diploid, 50% of middle-aged cells contain fewer and/or dimmer lipid droplets (LDs), exhibiting young-cell lik PMID:32493904
- COX18: null, systematic mutation set, reduced numbers of lipid droplets per cell PMID:24273168
- HEM1: null, classical genetics PMID:23013491
- SEC13: conditional, classical genetics, elevated temperature (37°C), increased accumulation of lipid droplets PMID:18614533
- BEM2: null, systematic mutation set PMID:18093937
- MGL2: null, classical genetics, increased quantity of lipid droplets PMID:26991558; overexpression, classical genetics, decreased quantity and size of lipid droplets PMID:26991558
- SCS3 (fatty acyl-CoA diphosphatase): null, classical genetics, lipid droplets are remain irreversibly tethered to the ER PMID:33033181
- ATG15: null, classical genetics, number of lipid droplets at post-diauxic to stationary phases is reduced PMID:26061644; activation, phenotype assays, lipid droplets tagged with Erg6‐GFP PMID:32378292
- AIM10: null, systematic mutation set, reduced numbers of lipid droplets per cell PMID:24273168
- YOR331C: null, systematic mutation set, reduced numbers of lipid droplets per cell PMID:24273168
- MET4: null, classical genetics, low methionine (0.13mM), increased number of lipid droplets/cell (~3x) PMID:32648914
- VPS51: null, systematic mutation set PMID:18093937; null, systematic mutation set, elevated numbers of lipid droplets per cell PMID:24273168
- BRR6 (Brr6p): conditional, classical genetics, lipid droplets are arranged in a circular pattern around the nucleus in 72.5% of cells PMID:20016074
- ERD1: null, systematic mutation set PMID:18093937
- SWI6: null, systematic mutation set, Null mutant displays higher lipid droplet content compared to wild-type PMID:30985885
- YBL100C: null, systematic mutation set, reduced numbers of lipid droplets per cell PMID:24273168
- LPL1: null, classical genetics, smaller in size relative to wt PMID:25014274; overexpression, classical genetics, increased in size, possibly through lipid droplet coalescence PMID:25014274
- IMP2: null, systematic mutation set, reduced numbers of lipid droplets per cell PMID:24273168
- HTB2: null, systematic mutation set, reduced numbers of lipid droplets per cell PMID:24273168
- TGL3: null, large-scale survey, stationary phase, high lipid droplet content PMID:21060891
- IFM1: null, systematic mutation set, reduced numbers of lipid droplets per cell PMID:24273168
- CHO2: null, systematic mutation set, forms supersized lipid droplets up to 50 times the volume of those in wt cells PMID:21829381; null, classical genetics, synthetic complete medium (SC), forms supersized lipid droplets when cultured in SC media PMID:24434579
- BNA2: overexpression, homozygous diploid, >50% of middle-aged cells exhibit young-cell like levels (40% reduction) of lipid droplets, suppress PMID:32493904
- BUD25: null, systematic mutation set, fewer lipid droplets with abnormal morphology PMID:18250201
- VMA22 (Vma22p): null, systematic mutation set PMID:18093937
- EST3: null, systematic mutation set PMID:18093937
- SOV1: null, systematic mutation set, reduced numbers of lipid droplets per cell PMID:24273168
- PHO86: null, classical genetics, significant increased in the number of lipid droplets per cell PMID:32462239
- VPS41: null, classical genetics, YNB low C/N, 24% increase in the avg number of lipid droplets per cell in poor medium PMID:25948753
- YKL069W: overexpression, homozygous diploid, 50% of middle-aged cells contain fewer and/or dimmer lipid droplets (LDs), exhibiting young-cell lik PMID:32493904
- ADK1: null, systematic mutation set PMID:18093937
- TOM5: null, systematic mutation set PMID:18093937
- MSG5: null, large-scale survey, stationary phase, high lipid droplet content PMID:21060891
- ZRT1: null, classical genetics, decreased accumulation and size of lipid droplets, compared to wt cells after cadmium treatment PMID:26999708
- MDJ1: null, systematic mutation set, reduced numbers of lipid droplets per cell PMID:24273168
- PET309 (Pet309p): null, systematic mutation set, reduced numbers of lipid droplets per cell PMID:24273168
- HPR1: null, systematic mutation set PMID:18093937
- GGC1: null, systematic mutation set, reduced numbers of lipid droplets per cell PMID:24273168
- SPT10: null, systematic mutation set PMID:18093937
- VIK1: null, systematic mutation set, Null mutant displays higher lipid droplet content compared to wild-type PMID:30985885
- PHO85: null, systematic mutation set, Null mutant displays higher lipid droplet content compared to wild-type PMID:30985885
- LDB16: null, classical genetics, small, clustered lipid droplets (LD) that often congregate with ER-like structures, as well as super PMID:24434579; overexpression, classical genetics, accumulated larger but fewer lipid droplets PMID:24434579; null, classical genetics, extremely irregular in size and circularity, PMID:26572621; 1 more
- VMA2: null, systematic mutation set PMID:18093937; null, classical genetics, YNB low C/N, 36% increase in the avg number of lipid droplets per cell in poor medium PMID:25948753
- DGA1: null, classical genetics PMID:11751875; null, systematic mutation set, fewer lipid droplets with abnormal morphology PMID:18250201; null, large-scale survey, stationary phase, low lipid droplet content PMID:21060891
- THP1: null, systematic mutation set, Null mutant displays higher lipid droplet content compared to wild-type PMID:30985885
- NEM1: null, systematic mutation set PMID:18093937; null, systematic mutation set, fewer lipid droplets with abnormal morphology PMID:18250201; null, classical genetics, stationary | desiccated (14days), reduction in the number of lipid droplets (LDs) relative to wt in stationary phase cells after 14 da PMID:33167888
- RPL2B: null, systematic mutation set, fewer lipid droplets with abnormal morphology PMID:18250201
- CYS4: null, systematic mutation set, fewer lipid droplets with abnormal morphology PMID:18250201
- DGK1: null, classical genetics, constitutively higher number of lipid droplets relative to wt PMID:39963806
- RSM22 (tRNA methyltransferase RSM22): null, systematic mutation set, reduced numbers of lipid droplets per cell PMID:24273168
- VAM6: null, classical genetics, YNB low C/N, 23% increase in the avg number of lipid droplets per cell in poor medium PMID:25948753
- MTM1: null, systematic mutation set, reduced numbers of lipid droplets per cell PMID:24273168
- SEN1 (DNA/RNA helicase SEN1): unspecified, classical genetics, increased quantity of lipid droplets PMID:27718307
- LTV1: null, systematic mutation set, fewer lipid droplets with abnormal morphology PMID:18250201
- SAP185: null, large-scale survey, stationary phase, high lipid droplet content PMID:21060891
- HMG1: null, classical genetics, decrease in the size of lipid droplets PMID:37065823
- ATP25: null, systematic mutation set, reduced numbers of lipid droplets per cell PMID:24273168
- SAG1: null, systematic mutation set, reduced numbers of lipid droplets per cell PMID:24273168
- OPI3: null, systematic mutation set, forms supersized lipid droplets up to 50 times the volume of those in wt cells PMID:21829381; null, classical genetics, synthetic complete medium (SC), forms supersized lipid droplets when cultured in SC media PMID:24434579
